Organism: Rattus norvegicus
Source: Rat Genome Database disease ontology annotations
Evidence codes: IAGP association of genotype and phenotype; ISO sequence orthology

Genes annotated directly (12):
- Sh2b3 (SH2B adaptor protein 3): ISO from CTD; ISO from ClinVar PMID:25741868
- Antxr2 (ANTXR cell adhesion molecule 2): ISO from ClinVar PMID:12973667
- Afg2a (AAA ATPase AFG2A): ISO from ClinVar PMID:25741868
- Mpl (MPL proto-oncogene, thrombopoietin receptor): ISO from CTD PMID:15813844; ISO PMID:19036112
- Trmt1 (tRNA methyltransferase 1): ISO from ClinVar PMID:25741868
- Il1b (interleukin 1 beta): ISO PMID:2265245
- Ppp2r1a (protein phosphatase 2 scaffold subunit A alpha): ISO from ClinVar PMID:25741868
- Cpb2 (carboxypeptidase B2): ISO PMID:16244771
- Epor (erythropoietin receptor): ISO PMID:8400289
- Jak2 (Janus kinase 2): IAGP PMID:22467227; ISO PMID:15781101; ISO from CTD PMID:19287382; 1 more
- Thpol1 (thrombopoietin like 1): ISO from ClinVar; ISO from CTD PMID:15813844 | susceptibility, ISO PMID:9694695
- Calr (calreticulin): ISO from CTD; ISO PMID:26608331

Further genes annotated to more specific terms (10):
Cd36 Cd40lg Elane Fgf2 Myb Pdgfa Pdgfb Tgfb1 Vcam1 Vwf

Disease: thrombocytosis
A blood platelet disease that is characterized by the presence of high platelet counts in the blood.
Identifier: DOID:2228
Synonyms: thrombocythaemia; thrombocythemia; thrombocythemias; thrombocytoses
Parent terms: is a myeloid neoplasm; is a blood platelet disease
Child terms with annotated genes: essential thrombocythemia (15); Thrombocythemia 3 (1); Thrombocythemia 2 (1)
